Organism: Homo sapiens
Source: Harmonizome dataset Guide to Pharmacology Chemical Ligands of Receptors
Set type: ligand (chemical)
Association: receptor-ligand (chemical) associations by expert curation
Measurement: association by literature curation

Genes (9):
ANO1, CACNA1C, CACNA1G, CACNA1H, CACNA1I, CATSPER1, CATSPER2, CATSPER3, CATSPER4

Gene list: mibefradil
Link: http://www.guidetopharmacology.org/GRAC/LigandDisplayForward?ligandId=2522
